hsa-miR-6727-5p
Homo sapiens, DIANA-TarBase v9

Targets supported by qCLASH (1):
- POLRMT (RNA polymerase mitochondrial)
